tonic smooth muscle contraction
Bos taurus, Gene Ontology annotations

A process in which force is generated within tonic smooth muscle tissue, resulting in a change in muscle geometry. Force generation involves a chemo-mechanical energy conversion step that is carried out by the actin/myosin complex activity, which generates force through ATP hydrolysis. In the tonic smooth muscle, the muscle contraction occurs without an ordered sarcomeric structure. Tonic smooth muscle contraction occurs as a sustained continuous contraction.

Identifier: GO:0014820
Parent terms: is a smooth muscle contraction
Child terms with annotated genes: artery smooth muscle contraction (3)
Aspect: biological process
Evidence codes: IBA biological aspect of ancestor

Genes annotated directly (1):
- MYLK (myosin light chain kinase): involved in, IBA

Further genes annotated to more specific terms (3):
- EDN1 (endothelin 1)
- EDN2 (endothelin 2)
- EDNRA (endothelin receptor type A)
